# ZBTB46 (zinc finger and BTB domain containing 46)

Organism: Homo sapiens
Source: ChEA3 tissue library, heart
Content: genes co-expressed with the factor in samples of this tissue

Co-expressed genes (300):
RP11-5P22.1 PPIAP25 WFDC1 GABBR2 PCGF1 TBCK STAB2 RAG2 PLCB2 CAPN10 MTF1 TAP2 GOLGA6L4 ACSM2B ACSM2A ALG1L1P PRSS3 REXO1L6P CYP17A1 LGI4 AC087499.5 ZNF671 ADH1A TTC6 OPN4
AGBL4 DMWD GOLGA6C PRSS22 SLC9A8 INTS7 U66059.29 KRT8P46 RP11-506B6.5 ICAM5 METTL22 RP13-582O9.6 WDR72 CYP3A5 FHOD1 CLEC16A ZMIZ2 ADPRS RPGR LARP7P3 ANKRD13D SALL4P5 AP3M1 DTNA RIC3
ALOXE3 GTF2E2 CACNA1I NEK4 EDC4 PKD1P6 SESN3 AC008072.1 PRSS59P CHST14 C1GALT1P1 NEU3 MRPS5 DNASE1 UVRAG SH3PXD2B TRAPPC4 RASEF GTPBP1 RP11-466J24.1 C10orf90 ZCCHC3 FERRY3 CFAP97 ERCC6
SCARA3 DIP2A IDH3B STK31 LRRC8C FAF1 DSC3 HEBP2 MYO16 PRSS2 KBTBD11 ZNF366 SEMA7A HABP2 PSMD10P3 XAF1 DIP2C-AS1 ERLIN2 PKD1 TGFB3 CCDC144NL KEAP1 ARHGEF18 DNAJC1 AGPAT3
AC110926.4 TG AFF3 FKBP1A KLHL6 DIO2 HOXC6 GRID2 AK9 ZNF831 TOR4A TUT1 PRPF3 CCNO HSBP1 PSKH1 MTCL1 POU2F2 SLC27A2 HPS5 UBXN1 GOLM2P1 KRT8P37 KRT8P50 MUCL1
OR2T34 VN1R64P KRT8P34 HDGFL1 OR10G9 GPR32 SYCN DBX1 RP11-510M2.4 CYP4F22 SLC25A1P1 KRT8P21 AC009120.8 FAM170A RP11-209D20.2 KRT83 FEN1P1 OR5M7P OR2T3 RP11-359P18.7 KRT8P13 RP11-146F11.3 RP4-673D20.3 COL6A5 MARK2P17
WDR87 AC018442.1 DRC1 RPL23AP75 RGSL1 KRT8P42 FKBP1C RP11-578F21.4 MCHR1 NMUR2 GLRA4 RP11-482L11.1 GPR88 CALHM4 HSPA8P5 MIA2 WNT4 RP11-713H12.2 NWD1 CHRNB2 RSPH6A TRPM8 AMER2 GP1BA BSN
OSM FAM186B RP11-334L9.1 SLC7A4 MGST1 ESPNL ADAMTS7P3 RBP5 SH2D4B RTN4RL2 SEC14L4 ADAMTS17 TESK2 OPRK1 ZNF239 FAM227B BANK1 FPR2 HOXA11 TAGAP TMEM101 RPSAP52 ELMOD1 SLAMF6 GPRASP1
OTUD7B SORCS2 SLC10A6 SLC6A20 SPATA33 APOBR SNX20 TTLL10 TRPV3 TLCD3B PACC1 HTN1 DHRS2 TTLL11 FOXD1 ZNF177 RGL4 PTPN6 ABHD1 CYP27C1 SLC13A3 LBX2 AKR1C1 ZNF596 NFKBID
C7orf25 F2 CTNNA2 RP11-566K19.9 NADSYN1 DPY19L2P3 SLC14A2 PABPC5 CCHCR1 DNALI1 TTC23 RPH3AL PPP1R1B GLB1L3 PTPRN2 SLC35E2A ZNF350 GMEB2 SLC35D4 QTRT2 FIGNL2 WDFY4 TMEM218 CUX2 STPG1
ALOX12 LRAT APBA1 ALOX5AP HOMER2 ZNF112 CYP4F29P SYK RSKR KXD1 ZNF584 NECTIN3 NCR3LG1 THSD1 BIN2 NACAD MED19 EPHB6 SLC25A38 CEP128 MC1R H4C1 OLA1P3 EVC2 TMEM200C
ZNF280D STX11 NIF3L1 SLC25A25 PRKCD APLF MLLT3 RP11-505K9.4 CFI LEO1 MAPK13 ZNF513 ZNF414 KLHL29 PANK2 OSBP2 PLPP2 RSAD2 SPAG16 CPT1C AKIRIN2 BCL9L NANOG HERC2P9 ELFN1
